# glycine-tRNA ligase activity

Organism: Xenopus tropicalis
Source: Gene Ontology annotations
Aspect: molecular function
Evidence codes: IBA biological aspect of ancestor; IEA electronic annotation

Catalysis of the reaction: ATP + glycine + tRNA(Gly) = AMP + diphosphate + glycyl-tRNA(Gly).

Genes annotated directly (1):
- gars1 (glycyl-tRNA synthetase 1): enables, IEA; IBA

Identifier: GO:0004820
Synonyms: glycyl-tRNA synthetase activity
Parent terms: is a aminoacyl-tRNA ligase activity
